ZSCAN9 (zinc finger and SCAN domain containing 9)
Homo sapiens, ChEA3 tissue library, endocrine glands

Content: genes co-expressed with the factor in samples of this tissue

Co-expressed genes (300):
AC002543.2, GPR75-ASB3, KCTD7, TTC9B, RP11-365O16.5, MARS2, RPL7AP2, AC096775.2, DNAJC25-GNG10, ZBTB9, RP11-19G24.1, AC087163.2, RP11-599J14.2, CTB-75G16.1, CTAGE10P, HNRNPA1P37, RP11-487I5.4, MUC12, ABT1P1, RP11-579O24.1, MTCO1P1, SCML1, AP000568.2, HMGN1P10, CCT6P4,
RP11-403B2.10, SETP7, BBS12, RP11-397G5.2, AC068657.2, EIF2S2P5, NECAP1, PRDM13, RP11-237P21.1, FBLL1, RP11-485M7.1, ZBTB17, RP5-1065J22.2, CTD-2060C23.1, DOLPP1, GAS2L1P2, OPN3, ZNF57, RP11-24C14.1, MRPL42P4, WDR4, WBP11P1, SBDSP1, PSMB11, TGIF1P1,
CTC-273B12.7, HNRNPA1P32, FAM197Y6, RP11-562I5.2, HNRNPA1P11, DUX4L29, RPL23P4, TRIM51HP, PABPC1P3, RPL22P19, MRPS21P1, RP11-112N19.1, RPS20P32, RP11-51L5.3, HAUS7, AC067945.3, RPL7AP23, RP11-185N2.1, OR5B1P, TUBAP4, CELA3A, CYCSP11, HNRNPA1P36, RP11-402G3.4, PGPEP1L,
C1QBPP1, RP3-378P9.2, RP11-33E24.3, RPS16P8, CLCN5, RBM27, LSM3P4, YWHAEP1, RP4-580O19.2, PSMD12P1, HMGN1P11, AC006483.5, THUMPD3P1, RP4-738P11.3, CCDC54, RP11-156F23.2, RP11-719K4.3, BTF3P10, MTND2P5, RPS15AP9, RP11-438N5.2, RPS15AP24, RP4-597J3.1, MED26, PHB1P21,
ZNF511-PRAP1, DUX4L28, RP11-30K9.7, RP4-595K12.1, CCNT1, RP11-77O7.1, RPS12P21, HNRNPA1P72, RPSAP43, OR7A5, RPRD1B, RP11-45P22.2, CTD-2312P21.1, RP4-673D20.6, RP11-539G18.1, RP11-452K20.1, HNRNPH1P3, RBM17P4, CDK15, EZH2, COIL, DYNC1I2P1, BUD13, GSTA11P, RP11-166B14.1,
RP4-728D4.3, RP13-824C8.2, RP4-682E18.1, SGPP1, RP9P, TEX30, PHB1P9, CHTF18, DRC5, ZNF781, AC098828.3, MUCL3, CHMP2B, CYP2U1, HNRNPA1P20, DNAJC8, NCR3LG1, RMI1, RLIG1, RP1-308E4.1, WDR43, C5orf22, WDCP, DUX4L9, DHX37,
ATG3, HNRNPCL1, GEN1, RAC1P4, UBR7, RP11-317B17.3, CTAGE1, TFB2M, TUBB4BP7, ATG4D, CTB-47B8.5, MAP3K7CL, NANP, PRKAG3, RPL21P132, RP3-425P12.4, RP11-77K12.7, ZNF367, TATDN2P2, RPL9P5, CLDN22, AIM2, RP11-90H3.2, RP11-377D9.1, RCE1,
NPM1P50, JMJD7, DNA2, NECAB2, CLDND1, ENTPD7, ARL5B, EIF4A1P1, ANXA2P2, ZBTB10, EEF1A1P26, RP3-486D24.1, GBA1, TTI1, RWDD4P2, RP1-303A1.1, PRPF38A, RPSAP1, USP36, SLC3A2, TUBB8P5, GZF1, RP5-875O13.7, RPL7AP33, GOLT1B,
ZFYVE1, CCDC93, RP11-690G19.4, SNRNP40, RP11-613C6.4, NEU1, DNTTIP2, RP11-474D14.2, MYT1, ESF1, GGCX, AFG1L, GLI2, CFAP90, SPINK13, ZNF44, PRCD, SLC36A4, ELL, AC010240.2, RASAL2, M6PR, HSP90B2P, RGSL1, HNRNPA1P43,
GNG13, SERBP1P1, CA5BP1, CTD-3066C23.1, PSMD4P1, FKBP7, BCL2L13, CTAGE16P, KLHL28, RCOR1, RYBP, NAA35, GNG10, GYG1P1, PI4K2A, STMN1P1, HMGB1P20, PPP2R2A, GEM, CRK, RP11-575G13.2, RP11-18B3.2, S1PR3, DNAJC12, CENPW,
RRN3, ELK1, HNRNPA1P30, TRMT61A, C6orf136, RPL7AP7, DYNLL1P3, ARRDC4, NUFIP2, ZNF35, AL590235.1, RPS7P6, HSPD1P9, HMGB1P14, PPP1R15A, CCNT2, VGF, VAPA, GNG12, ADNP2, GMPSP1, RAB8B, ETF1, MTND5P26, SLC35A2,
RPS26P34, FARS2, ANXA2P1, IL9R, ZNF670, RP11-421N8.1, ZNF449, ZNF878, RP11-179H18.5, THOC1, RP11-235P11.1, RPL23AP64, RLF, SH3GL1P1, ATP5PBP6, RP11-301G21.1, RP4-814D15.1, NXT2, RP11-635N19.2, YTHDF1, OCLM, RPE, SEC61A2, KIF24, MYL3
